# sarcoidosis

Organism: Rattus norvegicus
Source: Rat Genome Database disease ontology annotations
Evidence codes: ISO sequence orthology

A hypersensitivity reaction type IV disease characterized by the growth of collections of inflammatory cells (granulomas) in multiple organs.

Genes annotated directly (27):
- Ace (angiotensin I converting enzyme): ISO PMID:11168787; ISO from GAD PMID:15118671; ISO PMID:183595 | disease progression, ISO PMID:6287584 | severity, ISO PMID:18496980; ISO PMID:29229112
- Agtr1a (angiotensin II receptor, type 1a): ISO PMID:20560294
- Anxa11 (annexin A11): ISO from CTD PMID:19165924
- Btnl2 (butyrophilin-like 2): ISO from CTD | susceptibility, ISO from OMIM; ISO PMID:22991420
- Ccl17 (C-C motif chemokine ligand 17): ISO PMID:17949965
- Ccr2 (C-C motif chemokine receptor 2): ISO PMID:18513341
- Ccr5 (C-C motif chemokine receptor 5): ISO PMID:18311470
- Cd14 (CD14 molecule): ISO PMID:20430603 | susceptibility, ISO PMID:20430603
- Cdkn1a (cyclin-dependent kinase inhibitor 1A): ISO PMID:12885947
- Cfh (complement factor H): susceptibility, ISO PMID:23497844
- Chit1 (chitinase 1): disease progression, ISO PMID:17631992
- Cma1 (chymase 1): ISO PMID:16446531
- Ctla4 (cytotoxic T-lymphocyte-associated protein 4): ISO PMID:14620161
- Ctss (cathepsin S): treatment, ISO PMID:32476947
- Hp (haptoglobin): ISO PMID:17446058
- Il18 (interleukin 18): ISO from CTD PMID:16100009 | disease progression, ISO PMID:17015003
- Il23r (interleukin 23 receptor): susceptibility, ISO PMID:21846945
- Prdx5 (peroxiredoxin 5): ISO PMID:22837380
- Ptgs2 (prostaglandin-endoperoxide synthase 2): ISO PMID:14511257 | susceptibility, ISO PMID:19042116
- RT1-Bb (RT1 class II, locus Bb): susceptibility, ISO PMID:9659531
- RT1-CE13 (RT1 class I, locus CE13): susceptibility, ISO PMID:23808178
- RT1-Db1 (RT1 class II, locus Db1): ISO from CTD PMID:14508706 | susceptibility, ISO from OMIM; ISO PMID:14508706; ISO PMID:22991420
- RT1-Hb-ps1 (RT1 class II, locus Hb, pseudogene 1): ISO from CTD PMID:14508706
- Sftpd (surfactant protein D): ISO PMID:20151281
- Slc11a1 (solute carrier family 11 member 1): ISO from CTD PMID:16597321; ISO PMID:22160516
- Sod2 (superoxide dismutase 2): ISO from CTD PMID:10673208
- Tgfb1 (transforming growth factor, beta 1): ISO from CTD PMID:17785866

Shown not to apply (1):
- Agtr1a : no association, ISO PMID:21319597

Further genes annotated to more specific terms (38):
Cxcl11, Bdnf, Nos2, Tlr2, Il18r1, Cxcr3, Il15, Cxcl10, Sftpa1, Ntf3, Muc1, Defb4, Egr1, Tnfrsf1b, Chi3l1, Crp, Hmox1, Defb5, Cftr, Cxcl9, Vip, Tnf, C3, Lta, Ntrk1,
Cxcl6, Nr3c1, Ccr7, Nod2, Abo, Tnc, Ccl5, Defb1, Ngf, Ccl19, Ada, Gc, Il1rn

Identifier: DOID:11335
Synonyms: Besnier Boeck disease; Besnier Boeck Schaumann Syndrome; Boeck's Disease; Boeck's Sarcoid; Boeck Disease; Boeck Sarcoid
Parent terms: is a lymphoproliferative syndrome; is a hypersensitivity reaction type IV disease
Child terms with annotated genes: uveoparotid fever (1); pulmonary sarcoidosis (42); Early-Onset Sarcoidosis (1)
